Organism: Homo sapiens
Source: Gene Ontology annotations
Aspect: cellular component
Evidence codes: IBA biological aspect of ancestor

Genes annotated directly (2):
- SUCLA2: part of, IBA
- SUCLG2: part of, IBA

Further genes annotated to more specific terms (1):
SUCLG1

GO term: succinate-CoA ligase complex
A heterodimeric enzyme complex, usually composed of an alpha and beta chain. Functions in the TCA cycle, hydrolyzing succinyl-CoA into succinate and CoA, thereby forming ATP or GTP.
Identifier: GO:0042709
Parent terms: is a tricarboxylic acid cycle heteromeric enzyme complex
Child terms with annotated genes: succinate-CoA ligase complex (ADP-forming) (2); succinate-CoA ligase complex (GDP-forming) (2)
